# Human rhinovirus A49 2C

Organism: Homo sapiens
Source: Enrichr library Virus-Host PPI P-HIPSTer 2020
Set type: human proteins that interact, or are predicted to interact, with a virus or viral protein
Resource: http://phipster.org/

Genes (26):
TERF2 STAT1 FN1 H3-4 RAD23B BIRC5 BRCA1 GRB2 FTH1 UBC UBD ARRB2 TAP2 HSPA5 VCP TERF1 ATM TK1 HSPA8 PSMC4 STAT3 BAG3 SRC PSMC1 CDK2
H2BC21
